TFIID-class transcription factor complex binding
Gallus gallus, Gene Ontology annotations

Binding to a general RNA polymerase II transcription factor belonging to the TFIID complex, one of the factors involved in formation of the preinitiation complex (PIC) by RNA polymerase II.

Identifier: GO:0001094
Synonyms: TFIID-class transcription factor binding
Parent terms: is a RNA polymerase II general transcription initiation factor binding
Aspect: molecular function
Evidence codes: IEA electronic annotation

Genes annotated directly: enables, IEA (4):
ZNHIT6, NOP58, ERCC4, AHR1A
